Organism: Arabidopsis thaliana
Source: Gene Ontology annotations
Aspect: cellular component
Evidence codes: IBA biological aspect of ancestor; IEA electronic annotation

Genes annotated directly: part of, IEA; IBA (4):
- AT1G11160 (Transducin/WD40 repeat-like superfamily protein)
- AT5G08390 (Transducin/WD40 repeat-like superfamily protein)
- AT5G23430 (Transducin/WD40 repeat-like superfamily protein)
- DWA3 (Transducin/WD40 repeat-like superfamily protein)

GO term: katanin complex
A complex possessing an activity that couples ATP hydrolysis to the severing of microtubules; usually a heterodimer comprising a catalytic subunit (often 60kDa) and a regulatory subunit (often 80 kDa).
Identifier: GO:0008352
Parent terms: is a microtubule associated complex; part of microtubule organizing center
